Organism: Homo sapiens
Source: ChEA3 tissue library, innate immunity
Content: genes co-expressed with the factor in samples of this tissue

Co-expressed genes (300):
ZNF580, CRTC1, TRIR, FAAP20, SNRNP70, DYNLRB1, RAB11B, YIPF2, SETD6, WASH6P, UBALD2, CTD-2369P2.12, PTOV1, CCDC124, TBC1D10B, TMUB1, ZNF579, PPP1R35, SF3A2, EPN1, TFPT, PTDSS2, MRPL52, ZNF865, PRR14,
CDC34, TAF10, BCL7C, NFKBIL1, ENKD1, SIRT6, GADD45GIP1, MAP2K2, XAB2, GFER, WASH7P, SAP25, NOP53, WASHC1, DDA1, UBALD1, SCAF1, ARFGAP1, ASPSCR1, WASH3P, GPR137, CTD-2192J16.22, AC110615.1, MZT2B, JMJD8,
LY6G5B, SGTA, FAM193B, PPAN, HRAS, AKAP8L, MBD3, SNAPC4, DAPK3, EDF1, NPRL3, ETFB, TPGS1, NICOL1, TXNL4A, ATG4B, NOC4L, FKBP2, RP11-710M11.1, ATP5F1D, GATD1, TRMU, JOSD2, VPS4A, UBE2M,
GSK3A, MZT2A, RPL28, RBM42, SART1, PPP4C, GLI4, ZFPM1, EVA1B, MMP24OS, RFXANK, MYPOP, SLC5A2, CLTB, BICRA, WASH2P, DPM2, STUB1, RP11-435I10.4, RPL3P4, ZNF414, TMEM222, PMS2CL, ZNF205, PABPN1,
ANKDD1A, NDUFB11, IRF2BP1, PPP6R2, TMEM259, MRPL20, PDLIM7, MRPL28, NSUN5P2, CERS5, SLX9, EEF1D, AURKAIP1, NDUFS6, CCDC159, STK11, SNX22, ZNF653, AP000347.4, SUPT5H, FBXL15, TMEM265, UBA52, RP4-583P15.15, RHBDD3,
CTU1, GS1-393G12.13, AC006011.4, RANBP3, ZNF358, HOMER3, BAD, PQBP1, BUD31, INTS11, RNF25, AP003419.11, SPACA6, OR7E38P, ZNF428, MLLT1, SCAND1, MCRIP1, MRPL41, CRTC2, NDUFA3, LRP3, CLEC11A, UBE2V1, CCDC61,
SCX, STARD10, FASTK, TMEM86B, MSRB2, NDUFA13, RPS28, RP11-134F2.8, METTL26, CFAP410, CD2BP2, RNF126, MMACHC, MCAT, OTUD5, RNASEK-C17orf49, PTRH1, RP11-231C14.4, FKBP8, FZR1, B3GALT6, DPP7, POLR2L, ZNF593, MCRIP2,
B3GAT3, FO538757.1, PRCC, THAP3, RABL6, SNF8, FAM50A, TSR3, WDR13, PRKCSH, NOSIP, ADRM1, DNLZ, ZNF668, TIMP1, ELMO3, A1BG, AC104534.3, NENF, CYBA, ZNF784, MRPL2, TUSC2, CSNK2B, DNASE1L2,
STX1A, BGLAP, EXOSC4, FBXL19, MRPL4, CHKB-CPT1B, SNRNP35, CLASRP, CXXC1, FIZ1, BRMS1, CCDC137, IFI27L2, HSPBP1, KCTD13, FXYD5, C11orf98, SSU72, ZACN, CNOT3, INAFM1, AK1, PPP1R12C, ATG4D, R3HDM4,
MRPL23, FOXP4, CDK11B, CDK11A, ALKBH6, TMEM79, ZFPL1, EXD3, NFKBIB, SURF2, VPS37B, NPFF, POLR2E, CORT, RPL27A, TEN1-CDK3, FAM174B, DHX34, RAB40C, RASA4B, DPY19L2P2, REXO4, URM1, FAM229A, ANKS3,
FLYWCH2, AP5Z1, USE1, LRCH4, RPUSD1, LENG1, TOP3BP1, PAK4, RP9P, SAMD11, GTPBP6, CEMP1, MED15, ANKRD13D, MAP2K7, COPE, GPATCH3, LUC7L, ARL6IP4, ARHGDIA, UBE2J2, NAA60, MEF2B, TECRP1, PIGQ,
SNRPA, LPAR2, PHKG1, LIN37, EGLN2, SCAMP4, CENPB, DENND6B, COMMD4, PRKRIP1, PEDS1, NDUFA11, MVB12A, TELO2, CCDC152, RPL27, EIF3G, CTB-50L17.10, MIB2, MAP1S, NKX6-2, PLAC8L1, HGS, MRPL21, CLVS1

Transcription factor: ZNF444 (zinc finger protein 444)
